Organism: Xenopus tropicalis
Source: Alliance of Genome Resources disease annotations
Evidence codes: IEA electronic annotation

Associated genes (2):
- nup62 (nucleoporin 62kDa): implicated via orthology, IEA based on NUP62 (Hsa)
- vac14 (Vac14 homolog): implicated via orthology, IEA based on VAC14 (Hsa), VAC14 (Sce)

Disease: striatonigral degeneration
A sporadic neurodegenerative disease with onset in middle-age characterized clinically by Parkinsonian features (e.g., MUSCLE RIGIDITY; HYPOKINESIA; stooped posture) and HYPOTENSION. This condition is considered a clinical variant of MULTIPLE SYSTEM ATROPHY. Pathologic features include a prominent loss of neurons in the zona compacta of the SUBSTANTIA NIGRA and PUTAMEN. (From Adams et al., Principles of Neurology, 6th ed, p1075-6)
Identifier: DOID:4751
Synonyms: striatonigral atrophies; striatonigral atrophy; striatonigral degenerations
Parent terms: is a multiple system atrophy
